Organism: Mus musculus
Source: Alliance of Genome Resources disease annotations
Evidence codes: IEA electronic annotation

Associated genes (1):
- Ap2m1 (adaptor-related protein complex 2, mu 1 subunit): implicated via orthology, IEA based on AP2M1 (Hsa)

Disease: autosomal dominant intellectual developmental disorder 60 with seizures
An autosomal dominant intellectual developmental disorder characterized by global developmental delay apparent in infancy, followed by onset of seizures in the first years of life that has material basis in heterozygous mutation in the AP2M1 gene on chromosome 3q27.
Identifier: DOID:0061050
Synonyms: autosomal dominant intellectual developmental disorder 60; autosomal dominant mental retardation 60; autosomal dominant mental retardation 60 with seizures; intellectual developmental disorder 60 with seizures; MRD60
Parent terms: is a autosomal dominant intellectual developmental disorder; is a epilepsy
